TRAPP complex
Aspergillus nidulans FGSC A4, Gene Ontology annotations

A large complex that acts as a tethering factor involved in transporting vesicles from the ER through the Golgi to the plasma membrane. A TRAPP (transport protein particle) complex has a core set of proteins which are joined by specific subunits depending on the cellular component where a given TRAPP complex is active.

Identifier: GO:0030008
Synonyms: transport protein particle; transport protein particle complex
Parent terms: is a vesicle tethering complex; is a intracellular protein-containing complex
Child terms with annotated genes: TRAPPI protein complex (1); TRAPPII protein complex (8); TRAPPIII protein complex (4)
Aspect: cellular component
Evidence codes: IBA biological aspect of ancestor; IEA electronic annotation; ISS sequence or structural similarity

Genes annotated directly (6):
- ANIA_04930 (uncharacterized protein): part of, IBA
- ANIA_06533 (protein hypA): part of, ISS PMID:14643261
- ANIA_06825 (TRAPP subunit TRS31): part of, IEA
- ANIA_08828 (TRAPP subunit BET5): part of, IEA
- ANIA_09086 (TRAPP complex core subunit BET3): part of, IBA; IEA
- ANIA_10826 (trafficking protein particle complex subunit): part of, IBA

Further genes annotated to more specific terms (5):
- ANIA_01038 (transport protein particle complex II subunit TRS130)
- ANIA_01248 (TRAPP trafficking subunit Trs65 domain-containing protein)
- ANIA_04358 (trafficking protein particle complex subunit 13)
- ANIA_07311 (TRAPP III-specific subunit 85 family protein)
- ANIA_11500 (TRAPP subunit TRS20)
